GO term: purine nucleotide binding
Species: Dictyostelium discoideum
Database: Gene Ontology annotations
Description: Binding to a purine nucleotide, a compound consisting of a purine nucleoside esterified with (ortho)phosphate.
Identifier: GO:0017076
Parent terms: is a nucleotide binding
Child terms with annotated genes: guanyl nucleotide binding (235); adenyl nucleotide binding (803); purine ribonucleotide binding (968)
Aspect: molecular function
Further genes annotated only to more specific terms: 1030
Evidence codes: IEA electronic annotation

Genes annotated directly (3):
- DDB_G0271904 (phosphoenolpyruvate carboxykinase): enables, IEA
- DDB_G0290857 (hypothetical protein): enables, IEA
- pckA (phosphoenolpyruvate carboxykinase): enables, IEA
